Organism: Homo sapiens
Source: Gene Ontology annotations
Aspect: biological process
Evidence codes: IBA biological aspect of ancestor; IDA direct assay; IEA electronic annotation; IMP mutant phenotype

Genes annotated directly (12):
- ATF2 (activating transcription factor 2): involved in, IDA PMID:17267404
- ATF4 (activating transcription factor 4): involved in, IDA PMID:17267404; IEA
- LARS1 (leucyl-tRNA synthetase 1): involved in, IMP PMID:22424946
- MTOR (mechanistic target of rapamycin kinase): involved in, IDA PMID:22424946
- RNF167 (ring finger protein 167): involved in, IDA PMID:35114100
- RRAGB (Ras related GTP binding B): involved in, IMP PMID:22424946
- RRAGD (Ras related GTP binding D): involved in, IMP PMID:22424946
- SAR1A (secretion associated Ras related GTPase 1A): involved in, IMP PMID:34290409; IEA
- SAR1B (secretion associated Ras related GTPase 1B): involved in, IMP PMID:34290409; IEA
- SESN1 (sestrin 1): involved in, IBA
- SESN2 (sestrin 2): involved in, IMP PMID:26449471; IDA PMID:35114100; IBA
- SESN3 (sestrin 3): involved in, IBA

GO term: cellular response to leucine starvation
Any process that results in a change in state or activity of a cell (in terms of movement, secretion, enzyme production, gene expression, etc.) as a result of deprivation of leucine.
Identifier: GO:1990253
Parent terms: is a cellular response to amino acid starvation
